Organism: Saccharomyces cerevisiae
Source: TFLink, small-scale evidence

Targets (12):
- AGP1 (amino acid transporter AGP1): array technology/partial DNA sequence identification by hybridization,chromatin immunoprecipitation array,chromatin immunoprecipitation assay,tag visualisation by enzyme assay,western blot [Yeastract]; PMID 12399584, 26457198, 15343339, 17603098, 15126393, 15197729 and 3 more
- ALP1 (arginine permease ALP1): reverse transcription pcr [Yeastract]; PMID 26546823, 24170807
- BAP2 (branched-chain amino acid permease BAP2): array technology/partial DNA sequence identification by hybridization,chromatin immunoprecipitation assay,electrophoretic mobility shift assay,tag visualisation by enzyme assay [Yeastract]; PMID 11212916, 9065387, 26457198, 20385592, 19906648, 24170807 and 1 more
- BAP3 (amino acid transporter BAP3): chromatin immunoprecipitation array,northern blot,reverse transcription pcr [Yeastract]; PMID 12399584, 26546823, 15343339, 16709784, 9822825, 24170807 and 1 more
- GCN4 (amino acid starvation-responsive transcription factor GCN4): chromatin immunoprecipitation array,tag visualisation by enzyme assay [Yeastract]; PMID 12399584, 9065387, 24170807
- GNP1 (glutamine permease GNP1): array technology/partial DNA sequence identification by hybridization,chromatin immunoprecipitation array,chromatin immunoprecipitation assay,reverse transcription pcr [Yeastract]; PMID 26546823, 15343339, 17603098, 15197729, 24170807, 16735580
- MUP1 (Mup1p): array technology/partial DNA sequence identification by hybridization,chromatin immunoprecipitation array,reverse transcription pcr [Yeastract]; PMID 26546823, 15343339, 20385592, 15197729, 24170807
- RPA135 (DNA-directed RNA polymerase I core subunit RPA135): reverse transcription pcr [Yeastract]; PMID 25421713, 24170807
- TAT1 (amino acid transporter TAT1): array technology/partial DNA sequence identification by hybridization,reverse transcription pcr [Yeastract]; PMID 20385592, 26546823, 24170807
- TAT2 (aromatic amino acid transmembrane transporter TAT2): reverse transcription pcr [Yeastract]; PMID 26546823, 24170807
- TPO1 (polyamine transporter TPO1): reverse transcription pcr [Yeastract]; PMID 24170807, 28409382
- UGA4 (Uga4p): array technology/partial DNA sequence identification by hybridization,tag visualisation by enzyme assay [Yeastract]; PMID 24170807, 20581295, 15197729

Transcription factor: STP1 (Stp1p)
